regulation of mitochondrial fission
Xenopus laevis, Gene Ontology annotations

Any process that modulates the rate, frequency or extent of mitochondrial fission. Mitochondrial fission is the division of a mitochondrion within a cell to form two or more separate mitochondrial compartments.

Identifier: GO:0090140
Synonyms: regulation of mitochondrial division
Parent terms: is a regulation of mitochondrion organization; is a regulation of anatomical structure morphogenesis
Regulates: regulates mitochondrial fission
Child terms with annotated genes: positive regulation of mitochondrial fission (4)
Aspect: biological process
Evidence codes: ISS sequence or structural similarity

Genes annotated directly (3):
- marchf5.L (membrane associated ring-CH-type finger 5 L homeolog): acts upstream of or within, ISS
- myo19.S (myosin XIX S homeolog): acts upstream of or within, ISS
- tmem135.L (transmembrane protein 135 L homeolog): acts upstream of or within, ISS

Further genes annotated to more specific terms (4):
- ralbp1.S (ralA binding protein 1 S homeolog)
- mff.S (mitochondrial fission factor S homeolog)
- mff.L (mitochondrial fission factor L homeolog)
- mief2.S (mitochondrial elongation factor 2 S homeolog)
